RAB19 (Homo sapiens): relations recorded in curated interaction databases

RAB19 interacts with GOLM1 (IntAct) [PMID 27569582]; KRTAP10-8 (IntAct/BioGRID) [PMID 32296183]; LSM11 (IntAct/BioGRID) [PMID 32296183]; RAB10 (IntAct) [PMID 26824392]; RAB33A (BioGRID) [PMID 33961781]; RAB3B (BioGRID) [PMID 34079125]; RABIF (IntAct/BioGRID) [PMID 32296183]; RAF1 (BioGRID) [PMID 36244648]; TOMM40 (BioGRID) [PMID 31536960]; TOMM5 (BioGRID) [PMID 31536960]; VCAN (IntAct/BioGRID) [PMID 32296183]; VDAC1 (BioGRID) [PMID 31536960]; VDAC3 (BioGRID) [PMID 31536960].